Organism: Danio rerio
Source: FishEnrichr library GO Biological Process GeneRIF
Set type: genes linked to the term through PubMed papers that mention both

Genes (19):
- adgrg6 (adhesion G protein-coupled receptor G6)
- arf1 (ARF GTPase 1)
- arnt2 (aryl hydrocarbon receptor nuclear translocator 2)
- atp2b1a (ATPase plasma membrane Ca2+ transporting 1a)
- bmp2b (bone morphogenetic protein 2b)
- fgf4 (fibroblast growth factor 4)
- grhl2b (grainyhead like transcription factor 2b)
- hdac1 (histone deacetylase 1)
- hint2 (histidine triad nucleotide binding protein 2)
- ildr1b (immunoglobulin like domain containing receptor 1b)
- itpr3 (inositol 1,4,5-trisphosphate receptor, type 3)
- mif (macrophage migration inhibitory factor)
- ncs1a (neuronal calcium sensor 1a)
- pi4kb (phosphatidylinositol 4-kinase, catalytic, beta)
- slc25a25a (solute carrier family 25 member 25a)
- slc26a2 (solute carrier family 26 member 2)
- trpc5a (transient receptor potential cation channel, subfamily C, member 5a)
- vamp2 (vesicle-associated membrane protein 2)
- vdrb (vitamin D receptor b)

Set: semicircular canal formation (GO:0060876)
